Constipation
Homo sapiens, Enrichr library Jensen DISEASES

Set type: genes associated with a disease
Resource: http://diseases.jensenlab.org/

Genes (38):
- ARRB2 (arrestin beta 2)
- ATP12A (ATPase H+/K+ transporting non-gastric alpha2 subunit)
- ATP4A (ATPase H+/K+ transporting subunit alpha)
- BHLHE22 (basic helix-loop-helix family member e22)
- CCK (cholecystokinin)
- CCL28 (C-C motif chemokine ligand 28)
- CLCN2 (chloride voltage-gated channel 2)
- CORO2A (coronin 2A)
- CYP2D6 (cytochrome P450 family 2 subfamily D member 6 (gene/pseudogene))
- DIAPH1 (diaphanous related formin 1)
- EDNRB (endothelin receptor type B)
- GHRL (ghrelin and obestatin prepropeptide)
- GIT2 (GIT ArfGAP 2)
- GUCY2C (guanylate cyclase 2C)
- HTR3A (5-hydroxytryptamine receptor 3A)
- HTR4 (5-hydroxytryptamine receptor 4)
- HTR7 (5-hydroxytryptamine receptor 7)
- ITM2B (integral membrane protein 2B)
- KANTR (KANTR integral membrane protein)
- KIDINS220 (kinase D interacting substrate 220)
- KIT (KIT proto-oncogene, receptor tyrosine kinase)
- LY86 (lymphocyte antigen 86)
- MLN (motilin)
- MLNR (motilin receptor)
- MNX1 (motor neuron and pancreas homeobox 1)
- OPRK1 (opioid receptor kappa 1)
- OPRM1 (opioid receptor mu 1)
- PITX1 (paired like homeodomain 1)
- PTS (6-pyruvoyltetrahydropterin synthase)
- PYY (peptide YY)
- SLC6A4 (solute carrier family 6 member 4)
- SST (somatostatin)
- STC1 (stanniocalcin 1)
- SYMPK (symplekin scaffold protein)
- TAC1 (tachykinin precursor 1)
- THRA (thyroid hormone receptor alpha)
- TPH1 (tryptophan hydroxylase 1)
- VIP (vasoactive intestinal peptide)
